microRNA set: PIGA
Species: Homo sapiens
Database: miEAA, miRTarBase mature

microRNAs (42):
- hsa-miR-519c-3p
- hsa-miR-302c-3p
- hsa-miR-520b-3p
- hsa-miR-130b-3p
- hsa-miR-3689e
- hsa-miR-301b-3p
- hsa-miR-5009-3p
- hsa-miR-372-3p
- hsa-miR-326
- hsa-miR-301a-3p
- hsa-miR-4746-5p
- hsa-miR-519b-3p
- hsa-miR-130a-3p
- hsa-miR-26b-5p
- hsa-miR-3689b-5p
- hsa-miR-144-5p
- hsa-miR-4696
- hsa-miR-520d-3p
- hsa-miR-6845-3p
- hsa-miR-302e
- hsa-miR-454-3p
- hsa-miR-513a-3p
- hsa-miR-302d-3p
- hsa-miR-513c-3p
- hsa-miR-302a-3p
- hsa-miR-590-3p
- hsa-miR-4295
- hsa-miR-5692a
- hsa-miR-520a-3p
- hsa-miR-3689f
- hsa-miR-3666
- hsa-miR-302b-3p
- hsa-miR-519a-3p
- hsa-miR-3606-3p
- hsa-miR-3689a-5p
- hsa-miR-373-3p
- hsa-miR-548p
- hsa-miR-548e-5p
- hsa-miR-2355-5p
- hsa-miR-16-1-3p
- hsa-miR-520e-3p
- hsa-miR-520c-3p
